mannose transmembrane transport
Aspergillus nidulans FGSC A4, Gene Ontology annotations

The process in which mannose is transported across a lipid bilayer, from one side of a membrane to the other. Mannose is the aldohexose manno-hexose, the C-2 epimer of glucose. The D-(+)-form is widely distributed in mannans and hemicelluloses and is of major importance in the core oligosaccharide of N-linked oligosaccharides of glycoproteins.

Identifier: GO:0015761
Parent terms: is a hexose transmembrane transport
Aspect: biological process
Evidence codes: IEA electronic annotation

Genes annotated directly (1):
- ANIA_05860 (hexose transporter mstE): involved in, IEA
